glycine encephalopathy
Homo sapiens, DISEASES (Jensen lab), knowledge channel; confidence from 1 to 5

An amino acid metabolic disorder that involves abnormally high levels of the amino acid glycine in bodily fluids and tissues.

Identifier: DOID:9268
Synonyms: GCE; glycine encephalopathies; NKH; non ketotic hyperglycinemia; nonketotic hyperglycinemia; non-ketotic hyperglycinemias
Parent terms: is a autosomal recessive disease; is a Metabolic Brain Diseases, Inborn; is a amino acid metabolic disorder

Genes annotated directly (2):
- GLDC (glycine decarboxylase): confidence 5, MedlinePlus
- AMT (aminomethyltransferase): confidence 5, MedlinePlus
